microRNA set: synaptic transmission, cholinergic (GO:0007271)
Species: Mus musculus
Database: miEAA, GO Annotations indirect mature

microRNAs (43):
mmu-miR-1192 mmu-miR-128-3p mmu-miR-130a-3p mmu-miR-130b-3p mmu-miR-148a-3p mmu-miR-148b-3p mmu-miR-149-5p mmu-miR-152-3p mmu-miR-181a-5p mmu-miR-1927 mmu-miR-1958 mmu-miR-1960 mmu-miR-19a-3p mmu-miR-19b-3p mmu-miR-201-5p mmu-miR-27a-5p mmu-miR-290a-5p mmu-miR-292a-5p mmu-miR-301a-3p mmu-miR-301b-3p mmu-miR-3076-5p mmu-miR-324-3p mmu-miR-326-5p mmu-miR-346-3p mmu-miR-350-3p
mmu-miR-362-5p mmu-miR-411-5p mmu-miR-425-5p mmu-miR-466f-3p mmu-miR-466q mmu-miR-467f mmu-miR-486a-3p mmu-miR-486b-3p mmu-miR-495-3p mmu-miR-5627-3p mmu-miR-669c-3p mmu-miR-672-3p mmu-miR-6953-5p mmu-miR-6954-5p mmu-miR-6996-5p mmu-miR-703 mmu-miR-7b-5p mmu-miR-880-5p
